SOAT2 (Homo sapiens): relations recorded in MSigDB transcription factor motif sets

SOAT2 has its expression controlled by CRX; HNF1A; LEF1; PITX2.